Gene set: diet
Species: Homo sapiens
Database: Harmonizome dataset Phosphosite Textmining Biological Term Annotations
Description: Regular course of eating and drinking adopted by a person or animal. This does not include DIET THERAPY, a specific diet prescribed in the treatment of a disease.. The customary allowance of food and drink taken by a person or an animal from day to day, particularly one especially planned to meet specific requirements of the individual, including or excluding certain items of food; a prescribed course of eating and drinking in which the amount and kind of food, as well as the times at which it is to be taken, are regulated for therapeutic purposes or selected with reference to a particular state of health. (Experimental Factor Ontology, EFO_0002755)
Set type: biological term
Association: protein-biological term associations by occurrence of biological term in abstracts of publications describing phosphosite on protein
Measurement: association by text-mining

Genes (70):
- ACACA (acetyl-CoA carboxylase alpha)
- ACACB (acetyl-CoA carboxylase beta)
- AKT1 (AKT serine/threonine kinase 1)
- AKT1S1 (AKT1 substrate 1)
- AQP2 (aquaporin 2)
- BCL2 (BCL2 apoptosis regulator)
- CHEK2 (checkpoint kinase 2)
- CREB1 (cAMP responsive element binding protein 1)
- CTNNB1 (catenin beta 1)
- EIF2AK3 (eukaryotic translation initiation factor 2 alpha kinase 3)
- EIF2S1 (eukaryotic translation initiation factor 2 subunit alpha)
- EIF4EBP1 (eukaryotic translation initiation factor 4E binding protein 1)
- EIF4G1 (eukaryotic translation initiation factor 4 gamma 1)
- ELK1 (ETS transcription factor ELK1)
- ERN1 (endoplasmic reticulum to nucleus signaling 1)
- FOXO1 (forkhead box O1)
- GATA2 (GATA binding protein 2)
- GSK3A (glycogen synthase kinase 3 alpha)
- GSK3B (glycogen synthase kinase 3 beta)
- GYS1 (glycogen synthase 1)
- IKBKB (inhibitor of nuclear factor kappa B kinase subunit beta)
- INSR (insulin receptor)
- IRS1 (insulin receptor substrate 1)
- KCNJ1 (potassium inwardly rectifying channel subfamily J member 1)
- KCNJ10 (potassium inwardly rectifying channel subfamily J member 10)
- KRT18 (keratin 18)
- KRT8 (keratin 8)
- LEPR (leptin receptor)
- LPIN1 (lipin 1)
- MAP3K11 (mitogen-activated protein kinase kinase kinase 11)
- MAPK1 (mitogen-activated protein kinase 1)
- MAPK3 (mitogen-activated protein kinase 3)
- MAPK8 (mitogen-activated protein kinase 8)
- MAPK9 (mitogen-activated protein kinase 9)
- MAPT (microtubule associated protein tau)
- MTOR (mechanistic target of rapamycin kinase)
- NOS3 (nitric oxide synthase 3)
- PCNA (proliferating cell nuclear antigen)
- PDHA1 (pyruvate dehydrogenase E1 subunit alpha 1)
- PDPK1 (3-phosphoinositide dependent protein kinase 1)
- PPARA (peroxisome proliferator activated receptor alpha)
- PPARG (peroxisome proliferator activated receptor gamma)
- PPARGC1A (PPARG coactivator 1 alpha)
- PRKAA1 (protein kinase AMP-activated catalytic subunit alpha 1)
- PRKAA2 (protein kinase AMP-activated catalytic subunit alpha 2)
- PRKCD (protein kinase C delta)
- PRKCE (protein kinase C epsilon)
- PRKCZ (protein kinase C zeta)
- PTPN6 (protein tyrosine phosphatase non-receptor type 6)
- RET (ret proto-oncogene)
- RPS6 (ribosomal protein S6)
- RPS6KB1 (ribosomal protein S6 kinase B1)
- RYR2 (ryanodine receptor 2)
- SIK1 (salt inducible kinase 1)
- SLC12A1 (solute carrier family 12 member 1)
- SLC12A3 (solute carrier family 12 member 3)
- SLC9A3 (solute carrier family 9 member A3)
- SNCA (synuclein alpha)
- SRC (SRC proto-oncogene, non-receptor tyrosine kinase)
- STAR (steroidogenic acute regulatory protein)
- STAT3 (signal transducer and activator of transcription 3)
- STK11 (serine/threonine kinase 11)
- STK39 (serine/threonine kinase 39)
- TBC1D4 (TBC1 domain family member 4)
- TP53 (tumor protein p53)
- TSC1 (TSC complex subunit 1)
- TSC2 (TSC complex subunit 2)
- UGT1A10 (UDP glucuronosyltransferase family 1 member A10)
- UGT1A7 (UDP glucuronosyltransferase family 1 member A7)
- ULK1 (unc-51 like autophagy activating kinase 1)
